GO term: positive regulation of glial cell-derived neurotrophic factor production
Species: Rattus norvegicus
Database: Gene Ontology annotations
Description: Any process that activates or increases the frequency, rate or extent of glial cell-derived neurotrophic factor production.
Identifier: GO:1900168
Synonyms: positive regulation of GDNF production
Parent terms: is a positive regulation of cytokine production; is a regulation of glial cell-derived neurotrophic factor production
Regulates: positively regulates glial cell-derived neurotrophic factor production
Aspect: biological process
Evidence codes: IEA electronic annotation; ISO sequence orthology

Genes annotated directly (2):
- Drd2 (dopamine receptor D2): involved in, IEA; ISO
- Sorl1 (sortilin related receptor 1): involved in, IEA; ISO
